Disease: peripheral nervous system neoplasm
Species: Rattus norvegicus
Database: Rat Genome Database disease ontology annotations
Description: A nervous system cancer that is located in the peripheral nervous system.
Identifier: DOID:1192
Synonyms: neoplasm of peripheral nerve; peripheral nerve neoplasm; peripheral nerve neoplasms; Peripheral Nerve Neoplasms, Benign; Peripheral Nerve Neoplasms, Malignant; Peripheral Nerve Neoplastic Infiltration
Parent terms: is a nervous system cancer; is a peripheral nervous system disease; is a Nervous System Neoplasms
Child terms with annotated genes: autonomic nervous system neoplasm (97); cranial nerve malignant neoplasm (4); peripheral nerve sheath neoplasm (34); Nerve Sheath Neoplasms (56)
Evidence codes: ISO sequence orthology

Genes annotated directly (1):
- Pten (phosphatase and tensin homolog): ISO PMID:19246520

Further genes annotated to more specific terms (145):
Abcb1a, Akt3, Alk, Alox5ap, Alx4, Arid1a, Arid1b, Artn, Atad5, Atrx, Aurka, Axl, Bard1, Bche, Bdnf, Bglap, Birc2, Birc3, Braf, Brip1, Brpf1, Cav1, Cbl, Cd44, Cd55,
Cdkn1a, Cdkn2a, Chaf1a, Chd5, Chd6, Chek2, Crebbp, Ctnnb1, Cx3cr1, Cyp2e1, Dbh, Dcaf8, Ddx3x, Dicer1, Dis3, Dock8, Eed, Ercc2, Esr1, Ext1, Fgfr1, Fgfr3, Foxr2, Gabbr1, Gata3,
Gdnf, Gnas, Hace1, Hand2, Hgf, Hif1a, Hras, Ifnb1, Igf1, Igf1r, Igf2bp1, Igfbp3, Il18, Il1b, Isl1, Kdm4b, Kdm6b, Kdr, Kif1b, Kit, Kras, Lin28b, Lmo1, Lrsam1, Lztr1,
Map2k2, Map2k4, Map2k7, Max, Men1, Met, Mipep, Mmp9, mt-Co2, Mtfp1, Mxi1, Myb, Myc, Mycn, Nf1, Nf2, Nkain2, Nme1, Nnat, Nodal, Notch1, Nras, Nsd1, Nt5e, Ntrk1,
Ntrk2, Pak4, Pecam1, Phf6, Phox2b, Pik3ca, Pik3r1, Pink1, Pot1, Pramex1, Psmd14, Ptch1, Ptpn11, Ptpn14, Rassf1, Rassf5, Rbm15, Rela, Rnf135, Rora, Scnn1a, Sema3b, Serpine1, Six1, Slc19a3,
Smarca4, Smarcb1, Smarce1, Snca, Snrpe, Spred1, Suz12, Tbx2, Tert, Th, Tlk2, Tnf, Tnfsf10, Tp53, Tsc1, Tsc2, Vegfa, Wt1, Yap1, Zfx
